Organism: Sus scrofa
Source: Gene Ontology annotations
Aspect: biological process
Evidence codes: IBA biological aspect of ancestor; IEA electronic annotation

Genes annotated directly (2):
- GRK2 (G protein-coupled receptor kinase 2): involved in, IBA; IEA
- GRK3 (G protein-coupled receptor kinase 3): involved in, IBA; IEA

Genes annotated directly: involved in, IEA (4):
GRK7 ARRB1 ARRB2 GRK1

Further genes annotated to more specific terms (3):
- SAG (S-antigen visual arrestin)
- DRD3 (dopamine receptor D3)
- ADM (adrenomedullin)

GO term: desensitization of G protein-coupled receptor signaling pathway
The process that stops, prevents, or reduces the frequency, rate or extent of G protein-coupled receptor signaling pathway after prolonged stimulation with an agonist of the pathway.
Identifier: GO:0002029
Synonyms: desensitisation of G-protein coupled receptor protein signalling pathway; desensitization of G-protein coupled receptor protein signaling pathway
Parent terms: is a negative adaptation of signaling pathway; is a negative regulation of G protein-coupled receptor signaling pathway
Child terms with annotated genes: G protein-coupled receptor internalization (5)
